# maintenance of floral organ identity

Organism: Arabidopsis thaliana
Source: Gene Ontology annotations
Aspect: biological process
Evidence codes: IBA biological aspect of ancestor; IGI genetic interaction; IMP mutant phenotype

The process in which the identity of a floral organ is maintained. Identity is considered to be the aggregate of characteristics by which a structure is recognized.

Genes annotated directly (9):
- AG (K-box region and MADS-box transcription factor family protein): acts upstream of or within, IMP PMID:9090883
- HB-7: acts upstream of or within, IGI with PDF2 PMID:23590515 | involved in, IMP PMID:23590515; IBA
- HDG1 (homeodomain GLABROUS 1): acts upstream of or within, IGI with PDF2 PMID:23590515 | involved in, IMP PMID:23590515
- HDG12 (homeodomain GLABROUS 12): acts upstream of or within, IGI with PDF2 PMID:23590515 | involved in, IMP PMID:23590515
- HDG2 (homeodomain GLABROUS 2): acts upstream of or within, IGI with PDF2 PMID:23590515 | involved in, IMP PMID:23590515
- HDG4 (homeodomain GLABROUS 4): involved in, IBA
- HEN4 (RNA-binding KH domain-containing protein): involved in, IMP PMID:15310842
- HUA2 (Tudor/PWWP/MBT domain-containing protein): acts upstream of or within, IMP PMID:10198637
- PDF2: acts upstream of or within, IGI with HDG2 PMID:23590515 | involved in, IMP PMID:23590515

Identifier: GO:0048497
Parent terms: is a maintenance of plant organ identity; part of floral organ development
